# GOBP_L_ISOLEUCINE_CATABOLIC_PROCESS

Organism: Mus musculus
Source: MSigDB 2026.2.Mm, GO biological process

L-isoleucine catabolic process

Members (9):
Acat1, Hsd17b10, Bckdk, Dbt, Bcat1, Bckdha, Bcat2, Acadsb, Bckdhb

Exact source: GO:0006550
